Organism: Mus musculus
Source: Mouse Genome Informatics, Mammalian Phenotype annotations of single-gene genotypes

Genes whose perturbation gives this phenotype (6):
- Dh (dominant hemimelia): Dh/Dh; Dh/Dh<+>
- Lmx1b (LIM homeobox transcription factor 1 beta): Lmx1b<tm1Rjo>/Lmx1b<tm1Rjo> PMID:9590288
- Fstl1 (follistatin-like 1): Fstl1<tm1.2Mvdh>/Fstl1<tm1.2Mvdh> PMID:21826198
- Pitx1 (paired-like homeodomain transcription factor 1): Pitx1<tm1Jdr>/Pitx1<tm1Jdr> PMID:10101115; Pitx1<tm1Rsd>/Pitx1<tm1Rsd> PMID:10049363
- Pcsk5 (proprotein convertase subtilisin/kexin type 5): Pcsk5<vcc>/Pcsk5<vcc> PMID:18519639
- Zbtb16 (zinc finger and BTB domain containing 16): Zbtb16<tm1Ppp>/Zbtb16<tm1Ppp> PMID:10835630

Phenotype: absent patella
absence of the large sesamoid bone that covers the anterior surface of the knee
Identifier: MP:0004694
Parent terms: is a abnormal patella morphology
